EDARADD (Homo sapiens): relations recorded in MSigDB transcription factor motif sets

EDARADD has its expression controlled by ESRRA; NR3C1; RUNX1.